Disease: immunodeficiency 19
Species: Rattus norvegicus
Database: Rat Genome Database disease ontology annotations
Description: A severe combined immunodeficiency characterized by onset in early infancy of recurrent bacterial, viral, and fungal infections with a T cell-negative, B cell-positive, natural killer cell-positive immune cell phenotype that has material basis in homozygous or compound heterozygous mutation in the CD3D gene on chromosome 11q23.3.
Identifier: DOID:0111972
Synonyms: CD3-delta deficiency; IMD19; SCID T cell-negative, B cell-positive, NK cell-positive; severe combined immunodeficiency 19; severe combined immunodeficiency, T-cell-negative, B-cell-positive, NK-cell-positive
Parent terms: is a autosomal recessive disease; is a severe combined immunodeficiency
Evidence codes: ISO sequence orthology

Genes annotated directly (1):
- Cd3d (CD3 delta subunit of T-cell receptor complex): ISO from OMIM; ISO from ClinVar PMID:14602880
